# mitotic spindle assembly checkpoint signaling

Organism: Candida tropicalis MYA-3404
Source: Gene Ontology annotations
Aspect: biological process
Evidence codes: IEA electronic annotation

A mitotic cell cycle checkpoint that delays mitotic sister chromatid separation and consequently the mitotic metaphase/anaphase transition until the spindle is correctly assembled and chromosomes are attached to the spindle. Spindle assembly checkpoint signaling begins with the activated Mph family kinase, and results in the inhibition of the Anaphase Promoting Complex and its activator Sleepy/Cdc20 by the mitotic checkpoint complex (MCC).

Genes annotated directly: acts upstream of or within, IEA (5):
CTRG_03964, MAD2, SGO1, BUB2, MPS1

Identifier: GO:0007094
Synonyms: mitotic cell cycle spindle assembly checkpoint; mitotic checkpoint; mitotic spindle assembly checkpoint; mitotic spindle assembly checkpoint signalling; signal transduction involved in mitotic cell cycle spindle assembly checkpoint; signal transduction involved in mitotic spindle assembly checkpoint
Parent terms: is a negative regulation of mitotic metaphase/anaphase transition; is a spindle assembly checkpoint signaling; is a mitotic spindle checkpoint signaling
